Organism: Mus musculus
Source: Alliance of Genome Resources curated wild-type expression
Aspect: anatomical structure

Genes expressed here (4):
- Pax2 (paired box 2): (TS23, immunohistochemistry) PMID:30410537
- Foxi2 (forkhead box I2): (TS24, RNA in situ) PMID:16289364
- Rdh10 (retinol dehydrogenase 10 (all-trans)): (TS26, RNA in situ) PMID:18399539
- Cyba (cytochrome b-245, alpha polypeptide): (TS25, immunohistochemistry) PMID:18292807; (TS22, immunohistochemistry) PMID:18292807

Structure: endolymphatic duct epithelium
Identifier: EMAPA:18582
Parent terms: is a inner ear epithelium; part of endolymphatic duct
